Organism: Drosophila melanogaster
Source: FlyBase gene groups

Unclassified rna endonucleases (ERNASE-U) (38):
- CG33346 (uncharacterized protein)
- CG3819 (uncharacterized protein)
- Smg6 (Smg6)
- RNASEK (Ribonuclease kappa)
- RNaseZ (Ribonuclease Z)
- Ire1 (Inositol-requiring enzyme-1)
- EndoU (Endoribonuclease U-specific)
- Trax (Translin associated factor X)
- CG9117 (uncharacterized protein)
- ldbr (lariat debranching enzyme)
- EndoG (Endonuclease G)
- Tengl3 (Testis EndoG-Like 3)
- CG2972 (uncharacterized protein)
- CG12375 (uncharacterized protein)
- CG14120 (uncharacterized protein)
- Swt1 (Swt1 RNA endoribonuclease)
- mldr (mulder)
- Dis3 (Dis3)
- zuc (zucchini)
- Tengl2 (Testis EndoG-Like 2)
- Tengl4 (Testis EndoG-Like 4)
- Rtc1 (Rtc1)
- CG6839 (uncharacterized protein)
- Clp (Clipper)
- CG14118 (uncharacterized protein)
- RNaseP:RNA (Ribonuclease P RNA)
- CG11269 (uncharacterized protein)
- CG42360 (uncharacterized protein)
- Cpsf73 (Cleavage and polyadenylation specificity factor 73)
- CG2145 (uncharacterized protein)
- Tengl1 (Testis EndoG-Like 1)
- CG14062 (uncharacterized protein)
- IntS11 (Integrator 11)
- Regnase-1 (Regnase 1)
- Sid (Stress induced DNase)
- CG12917 (uncharacterized protein)
- RNaseMRP:RNA (Ribonuclease MRP RNA)
- CG32075 (uncharacterized protein)

Ribonucleases iii (RNASE-III) (3):
Dcr-2, Dcr-1, drosha

Rna-dna hybrid ribonucleases (RDRNASE) (3):
Fen1, CG13690, rnh1

Argonaute endoribonucleases (AGO) (5):
aub, AGO3, AGO2, piwi, AGO1

Gene group: Rna endonucleases (ERNASE)
Identifier: FBgg0001480
Parent terms: subgroup of Rna nucleases (RNASE)
Child terms with annotated genes: Unclassified rna endonucleases (ERNASE-U) (38); Ribonucleases iii (RNASE-III) (3); Rna-dna hybrid ribonucleases (RDRNASE) (3); Argonaute endoribonucleases (AGO) (5)
